# combined oxidative phosphorylation deficiency 54

Organism: Rattus norvegicus
Source: Alliance of Genome Resources disease annotations
Evidence codes: IEA electronic annotation

A combined oxidative phosphorylation deficiency that has material basis in homozygous or compound heterozygous mutation in the PRORP gene on chromosome 14q13.

Associated genes (1):
- Prorp (protein only RNase P catalytic subunit): implicated via orthology, IEA based on PRORP (Hsa), mldr (Dme)

Identifier: DOID:0070427
Synonyms: COXPD54; PRORP-RELATED CONDITION
Parent terms: is a autosomal recessive disease; is a combined oxidative phosphorylation deficiency
